Zinc Acetate
Homo sapiens, Harmonizome dataset CTD Gene-Chemical Interactions

An acetate salt in which the cationic component is zinc(2+). (Chemical Entities of Biological Interest Ontology, CHEBI_62984)

Link: http://ctdbase.org/detail.go?type=chem&acc=D019345
Set type: chemical
Association: gene-chemical associations by manual literature curation
Measurement: association by literature curation

Genes (14):
HIF1A, TP53, GSR, BBC3, NFKBIA, CXCL1, ICAM1, IL6, IL7, DRD2, DRD1, IL10, CXCL8, HMOX1
